GO term: negative regulation of pre-miRNA processing
Species: Rattus norvegicus
Database: Gene Ontology annotations
Description: Any process that stops, prevents or reduces the frequency, rate or extent of pre-microRNA processing.
Identifier: GO:2000632
Synonyms: negative regulation of miRNA maturation; negative regulation of pre-microRNA processing
Parent terms: is a negative regulation of miRNA processing; is a regulation of pre-miRNA processing
Regulates: negatively regulates pre-miRNA processing
Aspect: biological process
Evidence codes: IBA biological aspect of ancestor; IEA electronic annotation; ISO sequence orthology; ISS sequence or structural similarity

Genes annotated directly (3):
- Bcdin3d (BCDIN3 domain containing RNA methyltransferase): involved in, ISS; IBA; IEA; ISO
- Lin28a (lin-28 RNA binding posttranscriptional regulator A): involved in, ISO
- Lin28b (lin-28 RNA binding posttranscriptional regulator B): involved in, ISO
